Organism: Mus musculus
Source: Gene Ontology annotations
Aspect: biological process
Evidence codes: IBA biological aspect of ancestor; IDA direct assay; IEA electronic annotation; IGI genetic interaction; IMP mutant phenotype; ISO sequence orthology; ISS sequence or structural similarity

Genes annotated directly (27):
- Appl1 (adaptor protein, phosphotyrosine interaction, PH domain and leucine zipper containing 1): involved in, ISS; IEA; ISO
- Itln1 (intelectin 1 (galactofuranose binding)): involved in, ISS
- Rnasel (ribonuclease L (2', 5'-oligoisoadenylate synthetase-dependent)): acts upstream of or within, IMP PMID:22441668
- Mapk14 (mitogen-activated protein kinase 14): acts upstream of or within, IMP (positively regulates D-glucose import across plasma membrane) PMID:19403598
- Gpc3 (glypican 3): acts upstream of or within, IDA PMID:18343214
- Pou4f2 (POU domain, class 4, transcription factor 2): involved in, IMP (part of cellular response to insulin stimulus; occurs in visceral fat; part of cellular response to insulin stimulus; occurs in skeletal muscle tissue) PMID:26670484
- Osbpl8 (oxysterol binding protein-like 8): involved in, IMP (occurs in cardiac muscle cell) PMID:23812417
- Igf1 (insulin-like growth factor 1): involved in, ISS; IEA; ISO
- C1qtnf12 (C1q and tumor necrosis factor related 12): acts upstream of or within, IMP (positively regulates D-glucose import across plasma membrane) PMID:22275362 | involved in, IBA
- Erfe (erythroferrone): involved in, IBA
- Prkci (protein kinase C, iota): involved in, IMP PMID:9819385
- Tert (telomerase reverse transcriptase): acts upstream of or within, IMP (occurs in myoblast) PMID:24970747
- Klf15 (Kruppel-like transcription factor 15): acts upstream of or within, IDA PMID:12097321
- Crebl2 (cAMP responsive element binding protein-like 2): involved in, IMP PMID:21728997
- Nfe2l2 (nuclear factor, erythroid derived 2, like 2): involved in, IDA PMID:24024172
- Adipoq (adiponectin, C1Q and collagen domain containing): acts upstream of or within, IDA PMID:12068289
- Opn3 (opsin 3): involved in, IMP PMID:32040503
- Sorbs1 (sorbin and SH3 domain containing 1): involved in, IDA (happens during response to insulin) PMID:11001060; IMP PMID:11001060
- Rap1a (Rap1a member of RAS oncogene family): involved in, ISO; IEA
- Adipor2 (adiponectin receptor 2): involved in, ISO; IEA
- Akt2 (Akt serine/threonine kinase 2): acts upstream of or within, IGI with C2cd5 PMID:21907143 | involved in, ISO; IEA
- Capn10 (calpain 10): acts upstream of, IMP PMID:12974673 | involved in, IEA; ISO
- Slc1a2 (solute carrier family 1 (glial high affinity glutamate transporter), member 2): acts upstream of or within, IMP PMID:16197522
- C2cd5 (C2 calcium-dependent domain containing 5): acts upstream of or within, IGI with Akt2 PMID:21907143; IMP PMID:21907143
- Mef2a (myocyte enhancer factor 2A): acts upstream of or within, IDA PMID:12097321
- Repin1 (replication initiator 1): acts upstream of or within, IMP PMID:20727851
- C1qtnf2 (C1q and tumor necrosis factor related protein 2): acts upstream of or within, IDA PMID:15231994

Genes annotated directly: involved in, ISO (10):
Itlnb, Erbb4, Mfn2, Irs1, Ins2, Prkcd, Rasa1, Ins1, Erbb3, Oga

Genes annotated directly: involved in, IEA; ISO (9):
Pth, Rhoq, Akt1, Fgf15, Ocln, Ptpn11, Irs2, Fgf21, Insr

GO term: positive regulation of D-glucose import across plasma membrane
Any process that activates or increases the frequency, rate or extent of the import of the hexose monosaccharide glucose into a cell.
Identifier: GO:0046326
Synonyms: positive regulation of glucose import; positive regulation of glucose uptake; up regulation of glucose import; up-regulation of glucose import; upregulation of glucose import
Parent terms: is a positive regulation of D-glucose transmembrane transport; is a regulation of D-glucose import across plasma membrane
Regulates: positively regulates D-glucose import across plasma membrane
